# cfa-miR-184

Organism: Canis lupus familiaris
Source: miRDB v6.0
Method: targets predicted by MirTarget, scored from 50 to 100; a score above 80 is most likely real

Predicted targets, score 80 to 90 (3):
EGR1 NARS1 NUS1

Transcript models since retired from RefSeq, score 80 or more (8):
XM_014121362, XM_014121364, XM_014121360, XM_005631761, XM_014121366, XM_014121365, XM_014121361, XM_846313
